Organism: Caenorhabditis elegans
Source: Gene Ontology annotations
Aspect: cellular component
Evidence codes: IDA direct assay

Genes annotated directly (1):
- bli-1 (Cuticle collagen bli-1): located in, IDA PMID:25692704

GO term: medial layer of collagen and cuticulin-based cuticle extracellular matrix
The fluid-filled cuticle layer that lies between the cortical and basal layers and is characterized by the presence of regularly spaced columnar struts that lie on either side of the annular furrows and link the two surrounding layers. In C. elegans, a defined medial layer is found only in adult animals.
Identifier: GO:0060109
Parent terms: is a cellular anatomical structure; part of cuticular extracellular matrix
